# positive regulation of growth hormone secretion

Organism: Xenopus tropicalis
Source: Gene Ontology annotations
Aspect: biological process
Evidence codes: ISS sequence or structural similarity

Any process that increases the frequency, rate or extent of the regulated release of growth hormone from a cell.

Genes annotated directly (1):
- selenot (selenoprotein T): acts upstream of or within, ISS

Identifier: GO:0060124
Parent terms: is a regulation of growth hormone secretion; is a positive regulation of peptide hormone secretion
Regulates: positively regulates growth hormone secretion
